GO term: rubber cis-polyprenylcistransferase activity
Species: Arabidopsis thaliana
Database: Gene Ontology annotations
Description: Catalysis of the reaction: (cis-prenyl)n-diphosphate + isopentenyl diphosphate = (cis-prenyl)(n+1)-diphosphate + diphosphate.
Identifier: GO:0050267
Parent terms: is a prenyl diphosphate synthase activity
Aspect: molecular function
Evidence codes: IGI genetic interaction

Genes annotated directly (1):
- cPT5 (Undecaprenyl pyrophosphate synthetase family protein): enables, IGI with SGD:S000000206 PMID:22883514
